ZNF235 (Homo sapiens): relations recorded in MSigDB transcription factor motif sets

ZNF235 has its expression controlled by STAT1; STAT5A; STAT5B.